Therapeutic Target Database, clinical trial target

Drugs by highest clinical status
Phase 2: BGB-290 (modulator); 2X-121 (inhibitor)
Phase 1: STP1002

Function: Poly-ADP-ribosyltransferase involved in various processes such as Wnt signaling pathway, telomere length and vesicle trafficking. Acts as an activator of the Wnt signaling pathway by mediating poly-ADP-ribosylation (PARsylation) of AXIN1 and AXIN2, 2 key components of the beta-catenin destruction complex: poly-ADP-ribosylated target proteins are recognized by RNF146, which mediates their ubiquitination and subsequent degradation. Also mediates PARsylation of BLZF1 and CASC3, followed by recruitment of RNF146 and subsequent ubiquitination. Mediates PARsylation of TERF1, thereby contributing to the regulation of telomere length. Involved in centrosome maturation during prometaphase by mediating PARsylation of HEPACAM2/MIKI. May also regulate vesicle trafficking and modulate the subcellular distribution of SLC2A4/GLUT4-vesicles. May be involved in spindle pole assembly through PARsylation of NUMA1. Stimulates 26S proteasome activity.
Class: Glycosyltransferases
Target: Tankyrase (TNKS)
